Compound: PINACIDIL
Species: Homo sapiens
Database: DGIdb

Targets (4):
- CALCA (calcitonin related polypeptide alpha): TTD
- KCNJ11 (potassium inwardly rectifying channel subfamily J member 11): potentiator; ChEMBL
- ABCC9 (ATP binding cassette subfamily C member 9): potentiator; ChEMBL
- CYP3A4 (cytochrome P450 family 3 subfamily A member 4): DTC
